# Black pigment gallstones

Organism: Homo sapiens
Source: Human Phenotype Ontology gene annotations

A type of pigment gallstone that is hard and black, containing calcium carbonate and calcium phosphates.

Genes with this phenotype in their diseases (1):
- HGD (homogentisate 1,2-dioxygenase): Alkaptonuria (ORPHA:56, occasional)

Identifier: HP:0011982
Parent terms: is a Pigment gallstones
